Relations of Homo sapiens PHF20L1 in curated interaction databases, through Pathway Commons

PHF20L1 interacts with AMOT (BioGRID) [PMID 33961781]; APP (BioGRID) [PMID 21832049]; ATN1 (BioGRID) [PMID 24981860]; BCL11A (IntAct/BioGRID) [PMID 26186194, 28514442]; CASP10 (IntAct/BioGRID) [PMID 21988832]; CD14 (IntAct/BioGRID) [PMID 26496610]; CHD3 (IntAct/BioGRID) [PMID 26186194, 28514442]; CHD4 (IntAct/BioGRID) [PMID 26186194, 28514442]; CXXC1 (BioGRID) [PMID 24981860]; DDA1 (BioGRID) [PMID 37689310]; DNMT1 (IntAct/BioGRID) [PMID 29691401]; ELAVL4 (IntAct/BioGRID) [PMID 21988832]; FOSL2 (BioGRID) [PMID 33961781]; FOXK2 (IntAct/BioGRID) [PMID 25609649]; GATAD2A (IntAct/BioGRID) [PMID 26186194, 28514442]; GATAD2B (IntAct/BioGRID) [PMID 26186194, 28514442]; H2AX (BioGRID) [PMID 28242625]; H3-3A (BioGRID) [PMID 36089195]; H3-3B (BioGRID) [PMID 36089195]; H3C1 (IntAct) [PMID 16415788]; H3C10 (IntAct) [PMID 16415788]; H3C11 (IntAct) [PMID 16415788]; H3C12 (IntAct) [PMID 16415788]; H3C2 (IntAct) [PMID 16415788]; H3C3 (IntAct) [PMID 16415788].
PHF20L1 interacts with H3C4 (IntAct) [PMID 16415788]; H3C6 (IntAct) [PMID 16415788]; H3C7 (IntAct) [PMID 16415788]; H3C8 (IntAct) [PMID 16415788]; H4C1 (IntAct) [PMID 16415788]; H4C11 (IntAct) [PMID 16415788]; H4C12 (IntAct) [PMID 16415788]; H4C13 (IntAct) [PMID 16415788]; H4C14 (IntAct) [PMID 16415788]; H4C15 (IntAct) [PMID 16415788]; H4C16 (IntAct) [PMID 16415788]; H4C2 (IntAct) [PMID 16415788]; H4C3 (IntAct) [PMID 16415788]; H4C4 (IntAct) [PMID 16415788]; H4C5 (IntAct) [PMID 16415788]; H4C6 (IntAct) [PMID 16415788]; H4C8 (IntAct) [PMID 16415788]; H4C9 (IntAct) [PMID 16415788]; HCFC1 (BioGRID) [PMID 24981860]; HCFC2 (BioGRID) [PMID 24981860]; HDAC1 (IntAct/BioGRID) [PMID 26186194, 28514442]; HDAC2 (IntAct/BioGRID) [PMID 28514442]; KANSL1 (IntAct/BioGRID) [PMID 24981860, 28514442, 33961781]; KANSL1L (BioGRID) [PMID 33961781]; KANSL2 (BioGRID) [PMID 24981860, 33961781].
PHF20L1 interacts with KANSL3 (BioGRID) [PMID 24981860, 33961781]; KAT14 (BioGRID) [PMID 24981860]; KAT8 (BioGRID) [PMID 20479123, 24981860, 33961781]; KDM1A (IntAct/BioGRID) [PMID 23455924]; KMT2A (BioGRID) [PMID 24981860]; KMT2B (BioGRID) [PMID 24981860]; KMT2C (BioGRID) [PMID 24981860]; KPNA4 (BioGRID) [PMID 26186194]; LIN9 (IntAct/BioGRID) [PMID 26186194, 28514442]; LRRK2 (IntAct/BioGRID) [PMID 29513927]; LYAR (IntAct/BioGRID) [PMID 21988832]; MBD2 (IntAct/BioGRID) [PMID 26186194, 28514442]; MBD3 (IntAct/BioGRID) [PMID 26186194, 28514442]; MBIP (BioGRID) [PMID 24981860]; MCRS1 (BioGRID) [PMID 24981860, 33961781]; MEN1 (BioGRID) [PMID 24981860]; MTA1 (IntAct/BioGRID) [PMID 26186194, 28514442]; MTA2 (IntAct/BioGRID) [PMID 26186194, 28514442]; MTA3 (IntAct/BioGRID) [PMID 26186194, 28514442]; NUP43 (BioGRID) [PMID 37689310]; PHF20 (BioGRID) [PMID 24981860]; PRKCA (BioGRID) [PMID 33961781]; RAB32 (IntAct/BioGRID) [PMID 26496610]; RBBP7 (IntAct/BioGRID) [PMID 26186194, 28514442, 37689310]; RERE (BioGRID) [PMID 24981860].
PHF20L1 interacts with RNASEH2A (IntAct/BioGRID) [PMID 26496610]; SETD1A (BioGRID) [PMID 24981860]; SETD1B (BioGRID) [PMID 24981860]; SGF29 (BioGRID) [PMID 24981860]; SNAP23 (IntAct) [PMID 26359495]; SNRNP40 (BioGRID) [PMID 37689310]; SOX2 (BioGRID) [PMID 30089852, 30442713]; TADA3 (BioGRID) [PMID 24981860]; TERT (BioGRID) [PMID 23741361]; UBC (BioGRID) [PMID 23314748]; VPS50 (IntAct/BioGRID) [PMID 26496610]; WDR5 (IntAct/BioGRID) [PMID 24981860]; WWP1 (IntAct/BioGRID) [PMID 21988832]; XPNPEP1 (BioGRID) [PMID 33961781]; YEATS2 (BioGRID) [PMID 24981860]; ZMYND8 (BioGRID) [PMID 25593309]; ZNF471 (BioGRID) [PMID 25416956]; ZNF608 (BioGRID) [PMID 24981860]; ZNF609 (BioGRID) [PMID 24981860]; ZZZ3 (BioGRID) [PMID 24981860].